mitotic sister chromatid cohesion
Xenopus laevis, Gene Ontology annotations

The cell cycle process in which the sister chromatids of a replicated chromosome are joined along the entire length of the chromosome, from their formation in S phase through metaphase during a mitotic cell cycle. This cohesion cycle is critical for high fidelity chromosome transmission.

Identifier: GO:0007064
Parent terms: is a sister chromatid cohesion
Child terms with annotated genes: establishment of mitotic sister chromatid cohesion (1); maintenance of mitotic sister chromatid cohesion (4); mitotic sister chromatid cohesion, centromeric (1)
Aspect: biological process
Evidence codes: IDA direct assay; IEA electronic annotation; IMP mutant phenotype; ISS sequence or structural similarity

Genes annotated directly (8):
- cdca5.L (cell division cycle associated 5 L homeolog): acts upstream of or within, ISS
- pds5b.L (PDS5 cohesin associated factor B L homeolog): acts upstream of or within, IDA PMID:15855230; IEA
- pds5a.S (PDS5 cohesin associated factor A S homeolog): acts upstream of or within, IEA
- cdca5.S (cell division cycle associated 5 S homeolog): acts upstream of or within, IMP PMID:15837422
- mau2.S (MAU2, sister chromatid cohesion factor S homeolog): acts upstream of or within, IEA; ISS
- dscc1.L (DNA replication and sister chromatid cohesion 1 L homeolog): acts upstream of or within, IEA
- chtf8.L (chromosome transmission fidelity factor 8 L homeolog): acts upstream of or within, IEA
- pds5b.S (PDS5 cohesin associated factor B S homeolog): acts upstream of or within, IEA; ISS

Further genes annotated to more specific terms (3):
nipbl.L, nipbl.S, naa50.S
